chromatin DNA binding (GO:0031490)
Rattus norvegicus, miEAA, GO Annotations indirect mature

microRNAs (21):
- rno-miR-127-3p
- rno-miR-503-5p
- rno-miR-34a-5p
- rno-miR-132-3p
- rno-miR-146b-5p
- rno-miR-98-5p
- rno-miR-135a-5p
- rno-miR-133a-5p
- rno-miR-19b-3p
- rno-miR-182
- rno-miR-34a-3p
- rno-miR-21-5p
- rno-miR-27b-3p
- rno-miR-290
- rno-miR-378a-3p
- rno-miR-146a-5p
- rno-miR-212-3p
- rno-miR-124-3p
- rno-miR-27a-3p
- rno-miR-29a-3p
- rno-miR-17-5p
